# negative regulation of monooxygenase activity (GO:0032769)

Organism: Homo sapiens
Source: miEAA, GO Annotations mature

microRNAs (3):
hsa-miR-130b-3p, hsa-miR-27b-3p, hsa-miR-378a-5p
